Organism: Homo sapiens
Source: Enrichr library Rare Diseases GeneRIF ARCHS4 Predictions
Set type: genes associated with a disease
Resource: https://www.ncbi.nlm.nih.gov/gene/about-generif

Genes (200):
A1BG, A1CF, AADAC, ABCB11, ABCB4, ABCC6, ABCG5, ABCG8, ACOT12, ACOX2, ACSM2A, ACSM2B, ACSM5, ACY1, ADH1A, ADH1C, ADH4, ADH6, ADI1, AFM, AGT, AGXT, AGXT2, AKR1C4, ALB,
ALDH1L1, ALDH4A1, AMBP, ANG, ANGPTL3, AOX1, APCS, APOA5, APOC1, APOC2, APOC3, APOC4-APOC2, APOF, APOH, ARG1, ASGR1, ASGR2, ASL, BAAT, BHMT, BHMT2, C2, C3P1, C4A, C4BPA,
C5, C6, C8A, C8B, C9, CFB, CFHR1, CFHR2, CFHR3, CFHR4, CFHR5, CMBL, CPB2, CYB5A, CYP2A6, CYP2B6, CYP2C18, CYP2C8, CYP2C9, CYP2D6, CYP2E1, CYP2J2, CYP4A11, CYP4A22, CYP4F2,
CYP8B1, DMGDH, DPYS, ECHS1, EHHADH, ENTPD5, EPHX1, F11, F12, F13B, F2, F7, F9, FETUB, FGA, FGB, FGG, FGL1, FMO3, FMO5, FTCD, G6PC1, GATM, GBP7, GCKR,
GJB1, GLYAT, GLYATL1, GLYCTK, GNMT, GPT, GYS2, HABP2, HAO1, HAO2, HGD, HGFAC, HMGCS2, HNF4A, HP, HPD, HPN, HPR, HPX, HRG, HSD17B6, HYAL1, INHBC, ITIH1, ITIH3,
ITIH4, KHK, KLKB1, KNG1, LDHD, LPA, MAOB, MASP2, MAT1A, MBL2, MLXIPL, MST1, MTARC2, MTND4P20, NAT2, NR1H4, NR1I2, ORM1, ORM2, OTC, PAH, PC, PCK1, PCK2, PGLYRP2,
PIPOX, PLA2G12B, PLG, PLGLB2, PON1, POR, PROC, PRODH2, RBP4, RBP5, RGN, RP4-608O15.3, RP5-966M1.6, SAA4, SDS, SEC16B, SERPINA1, SERPINA10, SERPINA4, SERPINC1, SERPIND1, SERPINF2, SHMT1, SLC10A1, SLC22A1,
SLC22A7, SLC25A47, SLC27A2, SLC28A1, SLC2A2, SLC38A3, SLCO1B1, SULT2A1, TAT, TDO2, TF, TFR2, TMEM82, TMPRSS6, TST, UGT1A1, UGT1A3, UGT1A4, UGT1A9, UGT2B10, UGT2B15, UGT2B4, UGT2B7, UROC1, VTN

Gene list: Inborn amino acid metabolism disorder
